Disease: Short QT Syndrome 1
Species: Rattus norvegicus
Database: Rat Genome Database disease ontology annotations
Identifier: DOID:9005764
Synonyms: SHORT QT SYNDROME TYPE 1; SQT1
Parent terms: is a short QT syndrome; is a congenital heart disease
Evidence codes: ISO sequence orthology

Genes annotated directly (2):
- Kcnh2 (potassium voltage-gated channel subfamily H member 2): ISO from OMIM; ISO from ClinVar PMID:10483966; ISO from CTD PMID:18724381
- Kcnj2 (potassium inwardly-rectifying channel, subfamily J, member 2): ISO from ClinVar PMID:11371347
